methylthioadenosine nucleosidase activity
Escherichia coli K-12, Gene Ontology annotations

Catalysis of the reaction: methylthioadenosine + H2O = adenine + 5-methylthio-D-ribose.

Identifier: GO:0008930
Parent terms: is a purine nucleosidase activity
Aspect: molecular function
Evidence codes: EXP inferred from experiment; IBA biological aspect of ancestor; IDA direct assay; IEA electronic annotation

Genes annotated directly (1):
- mtn (5'-methylthioadenosine/S-adenosylhomocysteine nucleosidase): enables, EXP PMID:16101288; EXP PMID:3911944; IDA PMID:9524204; IEA; 1 more
